# Creutzfeldt-Jakob Disease, Familial

Organism: Homo sapiens
Source: Enrichr library DisGeNET
Set type: genes associated with a disease
Resource: https://www.disgenet.org

Genes (19):
- ABCB6 (ATP binding cassette subfamily B member 6 (LAN blood group))
- ALDH1A1 (aldehyde dehydrogenase 1 family member A1)
- ATF6 (activating transcription factor 6)
- C4BPA (complement component 4 binding protein alpha)
- CARD14 (caspase recruitment domain family member 14)
- CPED1 (cadherin like and PC-esterase domain containing 1)
- GPI (glucose-6-phosphate isomerase)
- H4C4 (H4 clustered histone 4)
- HLA-DQB1 (major histocompatibility complex, class II, DQ beta 1)
- KLRC2 (killer cell lectin like receptor C2)
- KRT73 (keratin 73)
- MSL3B (MSL complex subunit 3B)
- PRDX2 (peroxiredoxin 2)
- PRNP (prion protein (Kanno blood group))
- PSEN1 (presenilin 1)
- SNORA16B (small nucleolar RNA, H/ACA box 16B)
- SNORD3A (small nucleolar RNA, C/D box 3A)
- SRD5A3 (steroid 5 alpha-reductase 3)
- TUBB2A (tubulin beta 2A class IIa)
